positive regulation of metanephric glomerulus development
Rattus norvegicus, Gene Ontology annotations

Any process that increases the rate, frequency or extent of metanephric glomerulus development, the progression of the metanephric glomerulus over time from its initial formation until its mature state. The metanephric glomerulus is a capillary tuft surrounded by Bowman's capsule in nephrons of the vertebrate kidney, or metanephros.

Identifier: GO:0072300
Parent terms: is a positive regulation of metanephros development; is a regulation of metanephric glomerulus development; is a positive regulation of glomerulus development
Regulates: positively regulates metanephric glomerulus development
Aspect: biological process
Evidence codes: IEA electronic annotation; ISO sequence orthology

Genes annotated directly (3):
- Pax2 (paired box 2): involved in, ISO
- Ret (ret proto-oncogene): involved in, IEA; ISO
- Agtr2 (angiotensin II receptor, type 2): involved in, ISO
